Organism: Homo sapiens
Source: Probes & Drugs

Targets (6):
- ADRA1A (adrenoceptor alpha 1A): biochemical pActivity 5.96
- ADRA2A (adrenoceptor alpha 2A): biochemical pActivity 8.09
- ADRA2C (adrenoceptor alpha 2C): biochemical pActivity 8.09
- ADRA1D (adrenoceptor alpha 1D): biochemical pActivity 5.96
- ADRA1B (adrenoceptor alpha 1B): biochemical pActivity 5.96
- ADRA2B (adrenoceptor alpha 2B): biochemical pActivity 8.09

Compound: TRAMAZOLINE
